regulation of mitotic recombination (GO:0000019)
Homo sapiens, miEAA, GO Annotations indirect mature

microRNAs (118):
hsa-miR-4481 hsa-miR-6869-5p hsa-miR-6808-5p hsa-miR-6791-3p hsa-miR-6830-3p hsa-miR-99b-3p hsa-miR-3150b-3p hsa-miR-4446-5p hsa-miR-185-5p hsa-miR-3925-5p hsa-miR-6731-5p hsa-miR-6762-5p hsa-miR-4723-5p hsa-miR-6130 hsa-miR-4524b-3p hsa-miR-2110 hsa-miR-766-5p hsa-miR-1827 hsa-miR-373-3p hsa-miR-6747-3p hsa-miR-6077 hsa-miR-4271 hsa-miR-6829-3p hsa-miR-4649-3p hsa-miR-23a-5p
hsa-miR-6874-5p hsa-miR-4324 hsa-miR-6842-3p hsa-miR-6870-5p hsa-miR-6762-3p hsa-miR-7111-5p hsa-miR-1-3p hsa-miR-4722-5p hsa-miR-544a hsa-miR-130b-5p hsa-miR-6884-5p hsa-miR-4639-3p hsa-miR-539-3p hsa-miR-30a-5p hsa-miR-6796-3p hsa-miR-21-3p hsa-miR-4689 hsa-miR-6794-3p hsa-miR-6817-5p hsa-miR-4722-3p hsa-miR-4768-3p hsa-miR-23b-5p hsa-miR-5093 hsa-miR-5584-5p hsa-miR-660-3p
hsa-miR-4306 hsa-miR-6760-5p hsa-miR-4633-3p hsa-miR-1976 hsa-miR-4769-3p hsa-miR-4261 hsa-miR-6795-5p hsa-miR-647 hsa-miR-7113-5p hsa-miR-6129 hsa-miR-642a-5p hsa-miR-665 hsa-miR-3124-3p hsa-miR-4768-5p hsa-miR-6500-5p hsa-miR-3929 hsa-miR-6133 hsa-miR-6893-5p hsa-miR-6833-3p hsa-miR-1304-3p hsa-miR-485-5p hsa-miR-1296-3p hsa-miR-6809-3p hsa-miR-4755-5p hsa-miR-4478
hsa-miR-940 hsa-miR-7702 hsa-miR-7160-5p hsa-miR-1182 hsa-miR-6887-5p hsa-miR-4745-5p hsa-miR-122b-3p hsa-miR-4784 hsa-miR-544b hsa-miR-210-3p hsa-miR-375-3p hsa-miR-491-5p hsa-miR-604 hsa-miR-4496 hsa-miR-4279 hsa-miR-99a-3p hsa-miR-335-3p hsa-miR-6512-5p hsa-miR-3160-5p hsa-miR-498-5p hsa-miR-3175 hsa-miR-4726-5p hsa-miR-6873-5p hsa-miR-6780b-5p hsa-miR-5006-3p
hsa-miR-6845-5p hsa-miR-34a-5p hsa-miR-1252-3p hsa-miR-4644 hsa-miR-6727-3p hsa-miR-5698 hsa-miR-511-5p hsa-miR-8085 hsa-miR-4640-5p hsa-miR-1200 hsa-miR-485-3p hsa-miR-4725-3p hsa-miR-1292-5p hsa-miR-6858-5p hsa-miR-4510 hsa-miR-4727-5p hsa-miR-6127 hsa-miR-4753-3p
